# Brugia life stage

Organism: Brugia malayi
Source: WormBase development annotations

Any Brugia developmental stage, including embryo, larva and adult stage.

Genes expressed at this stage (2):
- Bma-pdi-2 (Uncharacterized protein): WBPaper00041825
- Bma-dpy-18.2 (Uncharacterized protein): WBPaper00041825

Further genes annotated to more specific terms (1):
- Bma-dpy-18.1 (Uncharacterized protein)

Identifier: WBls:0000091
Parent terms: is a parasitic nematode stage
Child terms with annotated genes: Brugia embryo (1); Brugia postembryonic stage (2)
